Organism: Homo sapiens
Source: Enrichr library lncHUB lncRNA Co-Expression
Set type: genes whose expression correlates most with the named gene across public RNA-seq samples
Resource: https://amp.pharm.mssm.edu/lnchub/

Genes (100):
ADGRE2, AGO3, AGO4, ANKRD36, ANKRD36B, ANKRD44, ARID1B, ARL17A, ARL17B, ARRDC5, ATAD5, ATG16L2, ATP8B4, BAZ2B, BIN2, BTBD18, C11orf21, CARD8, CCDC200, CD33, CLEC12A, CNTRL, DNAH1, DNHD1, DOCK2,
DOCK8, EBLN2, FAM186B, FLT3, GAB3, GAPT, GCNT7, GOLGA8K, GOLGA8R, GPR174, HACD4, HELZ, HSH2D, INO80D, INPP5D, IRAK3, IRGM, ITGA4, KMT2A, KMT2D, LRRC37A, LRRC37A2, MACROH2A1, MDM4, MIS18BP1,
MPHOSPH9, NAIP, NCKAP1L, NFE2, NKTR, NPIPB5, NPIPB6, NPIPB8, NPIPB9, NUTM2G, OCLM, OGT, PHIP, PIK3CG, PIKFYVE, PRAM1, RC3H1, RGL4, RGS18, RSKR, S100PBP, S100Z, SMG1, SPDYE1, SPDYE16,
SPDYE2, SPDYE21, SPDYE2B, SPDYE5, SPDYE6, SPDYE8, SPDYE9, SPN, TAS2R41, TAS2R43, TEC, TET2, TEX52, TMPPE, TNRC6B, TSSK4, VPS13C, WDFY2, ZMYM6, ZNF169, ZNF207, ZNF66, ZNF70, ZNF808, ZNF852

Gene list: ATG10-IT1
